# signal peptidase complex

Organism: Saccharomyces cerevisiae S288C
Source: Gene Ontology annotations
Aspect: cellular component
Evidence codes: IBA biological aspect of ancestor; IDA direct assay; IEA electronic annotation; IPI physical interaction

A protein complex that is located in the endoplasmic reticulum membrane and cleaves the signal sequence from precursor proteins following their transport out of the cytoplasmic space.

Genes annotated directly (4):
- SPC1 (signal peptidase complex subunit SPC1): part of, IDA PMID:1846444; IDA PMID:8910564; IPI PMID:9148931; IEA; 1 more
- SPC3 (signal peptidase complex subunit SPC3): part of, IDA PMID:1846444; IDA PMID:8910564; IPI PMID:9148931; IEA; 1 more
- SPC2 (signal peptidase complex subunit SPC2): part of, IDA PMID:1846444; IDA PMID:8910564; IPI PMID:9148931; IEA; 1 more
- SEC11 (signal peptidase complex catalytic subunit SEC11): part of, IDA PMID:1846444; IDA PMID:8910564; IPI PMID:9148931; IBA; 1 more

Identifier: GO:0005787
Parent terms: is a membrane protein complex; is a endoplasmic reticulum protein-containing complex; is a serine-type endopeptidase complex; part of endoplasmic reticulum membrane
